Organism: Pseudomonas aeruginosa PAO1
Source: Gene Ontology annotations
Aspect: molecular function
Evidence codes: IBA biological aspect of ancestor; IDA direct assay; IEA electronic annotation

Genes annotated directly (4):
- alg44 (alginate biosynthesis protein Alg44): enables, IDA PMID:16797016
- atuH (long-chain-acyl-CoA synthetase): enables, IBA
- fadD1 (long-chain-fatty-acid--CoA ligase): enables, IEA
- fadD2 (long-chain-fatty-acid--CoA ligase): enables, IEA

GO term: long-chain fatty acid-CoA ligase activity
Catalysis of the reaction: a long-chain fatty acid + ATP + CoA = a long-chain fatty acyl-CoA + AMP + diphosphate. A long-chain fatty acid has an aliphatic tail containing 13 to 22 carbons.
Identifier: GO:0004467
Synonyms: long-chain acyl-CoA synthetase activity; long-chain-fatty-acid-CoA ligase activity; long-chain-fatty-acyl-CoA synthetase activity
Parent terms: is a fatty acid-CoA ligase activity
